GO term: activation of protein kinase activity
Species: Saccharomyces cerevisiae S288C
Database: Gene Ontology annotations
Description: Any process that initiates the activity of an inactive protein kinase.
Identifier: GO:0032147
Parent terms: is a positive regulation of protein kinase activity
Aspect: biological process
Evidence codes: IDA direct assay

Genes annotated directly (1):
- SLI15 (Sli15p): involved in, IDA PMID:24558497
